# Regulation of Glucokinase by Glucokinase Regulatory Protein

Organism: Homo sapiens
Source: Harmonizome dataset Reactome Pathways 2024
Set type: pathway
Association: protein-pathway associations from curated pathways
Measurement: association by literature curation

Genes (32):
- AAAS (aladin WD repeat nucleoporin)
- GCK (glucokinase)
- GCKR (glucokinase regulator)
- NDC1 (NDC1 transmembrane nucleoporin)
- NUP107 (nucleoporin 107)
- NUP133 (nucleoporin 133)
- NUP153 (nucleoporin 153)
- NUP155 (nucleoporin 155)
- NUP160 (nucleoporin 160)
- NUP188 (nucleoporin 188)
- NUP205 (nucleoporin 205)
- NUP210 (nucleoporin 210)
- NUP214 (nucleoporin 214)
- NUP35 (nucleoporin 35)
- NUP37 (nucleoporin 37)
- NUP42 (nucleoporin 42)
- NUP43 (nucleoporin 43)
- NUP50 (nucleoporin 50)
- NUP54 (nucleoporin 54)
- NUP58 (nucleoporin 58)
- NUP62 (nucleoporin 62)
- NUP85 (nucleoporin 85)
- NUP88 (nucleoporin 88)
- NUP93 (nucleoporin 93)
- NUP98 (nucleoporin 98 and 96 precursor)
- POM121 (POM121 transmembrane nucleoporin)
- POM121C (POM121 transmembrane nucleoporin C)
- RAE1 (ribonucleic acid export 1)
- RANBP2 (RAN binding protein 2)
- SEC13 (SEC13 homolog, nuclear pore and COPII component)
- SEH1L (SEH1 like nucleoporin)
- TPR (translocated promoter region, nuclear basket protein)

Link: https://reactome.org/PathwayBrowser/#/R-HSA-170822
